GO Molecular Function Annotations 2015
Organism: Homo sapiens
Source: Harmonizome

## arylformamidase activity
Catalysis of the reaction: N-formyl-L-kynurenine + H2O = formate + L-kynurenine. (Gene Ontology, GO_0004061)
Genes: AFMID

## taurine binding
Interacting selectively and non-covalently with taurine. (Gene Ontology, GO_0030977)
Genes: GLRA1, SLC6A6

## single guanine insertion binding
Interacting selectively and non-covalently with double-stranded DNA containing a single guanine insertion or a deletion that results in an unpaired guanine. (Gene Ontology, GO_0032142)
Genes: MSH2, MSH3, MSH6

## nitric oxide binding
Interacting selectively and non-covalently with nitric oxide (NO). (Gene Ontology, GO_0070026)
Genes: GSTP1

## interleukin-22 binding
Interacting selectively and non-covalently with interleukin-22. (Gene Ontology, GO_0042017)
Genes: IL22RA2

## interleukin-27 binding
Interacting selectively and non-covalently with interleukin-27. (Gene Ontology, GO_0045513)
Genes: IL12A

## prosthetic group binding
Interacting selectively and non-covalently with a prosthetic group, the non-amino acid portion of certain protein molecules. Prosthetic groups may be inorganic or organic and are usually required for the biological activity of the protein. (Gene Ontology, GO_0051192)
Genes: NDUFAB1

## collagen v binding
Interacting selectively and non-covalently with a type V collagen trimer. (Gene Ontology, GO_0070052)
Genes: C6orf15, ECM2, THBS1

## dgtpase activity
Catalysis of the reaction: dGTP + H(2)O = 2'-deoxyguanosine + 2 H(+) + triphosphate. (Gene Ontology, GO_0008832)
Genes: SAMHD1

## epidermal growth factor binding
Interacting selectively and non-covalently with epidermal growth factor. (Gene Ontology, GO_0048408)
Genes: EGFR, NRDC, SEC61B

## host cell surface receptor binding
Interacting selectively and non-covalently with a receptor on the host cell surface. (Gene Ontology, GO_0046789)
Genes: INHBB

## transferrin receptor binding
Interacting selectively and non-covalently with the transferrin receptor. (Gene Ontology, GO_1990459)
Genes: SNX1, SNX2, SNX4

## nucleosomal histone binding
Interacting selectively and non-covalently with a histone that is assembled into a nucleosome. (Gene Ontology, GO_0031493)
Genes: L3MBTL1, UHRF1, VRK1

## interleukin-13 receptor binding
Interacting selectively and non-covalently with the interleukin-13 receptor. (Gene Ontology, GO_0005144)
Genes: IL13

## oxytocin receptor binding
Interacting selectively and non-covalently with an oxytocin receptor. (Gene Ontology, GO_0031855)
Genes: OXT

## taste receptor binding
Interacting selectively and non-covalently with a taste receptor. (Gene Ontology, GO_0031883)
Genes: REEP2

## interleukin-5 receptor binding
Interacting selectively and non-covalently with the interleukin-5 receptor. (Gene Ontology, GO_0005137)
Genes: IL5, SDCBP

## double-stranded dna-dependent atpase activity
Catalysis of the reaction: ATP + H2O = ADP + phosphate; this reaction requires the presence of double-stranded DNA, and it drives another reaction. (Gene Ontology, GO_0033676)
Genes: ANXA1

## all-trans retinal binding
Interacting selectively and non-covalently with all-trans retinal, a compound that plays an important role in the visual process in most vertebrates. All-trans retinal (trans r., visual yellow) results from the bleaching of rhodopsin by light, in which the 11-cis form is converted to the all-trans form. Retinal is one of the forms of vitamin A. (Gene Ontology, GO_0005503)
Genes: ADH4

## interleukin-12 alpha subunit binding
Interacting selectively and non-covalently with the alpha subunit of interleukin-12. (Gene Ontology, GO_0042164)
Genes: IL12B

## interleukin-4 receptor binding
Interacting selectively and non-covalently with the interleukin-4 receptor. (Gene Ontology, GO_0005136)
Genes: IL4

## endothelin b receptor binding
Interacting selectively and non-covalently with an endothelin B receptor. (Gene Ontology, GO_0031708)
Genes: EDN1

## complement component c4b binding
Interacting selectively and non-covalently with the C4b product of the classical complement cascade. (Gene Ontology, GO_0001855)
Genes: CR1, MASP2

## interferon-gamma receptor binding
Interacting selectively and non-covalently with the interferon-gamma receptor. (Gene Ontology, GO_0005133)
Genes: IFNG

## interleukin-2 binding
Interacting selectively and non-covalently with interleukin-2. (Gene Ontology, GO_0019976)
Genes: IL2RA, IL2RB, IL2RG

## dinucleotide insertion or deletion binding
Interacting selectively and non-covalently with double-stranded DNA containing a dinucleotide insertion or deletion. (Gene Ontology, GO_0032139)
Genes: MSH2, MSH3, PCNA

## clathrin light chain binding
Interacting selectively and non-covalently with a clathrin light chain. (Gene Ontology, GO_0032051)
Genes: CALY, CLTC, NSG2, NSG1

## proline dehydrogenase activity
Catalysis of the reaction: L-proline + acceptor = (S)-1-pyrroline-5-carboxylate + reduced acceptor. (Gene Ontology, GO_0004657)
Genes: PRODH, PRODH2

## u5 snrna binding
Interacting selectively and non-covalently with the U5 small nuclear RNA (U5 snRNA). (Gene Ontology, GO_0030623)
Genes: PRPF8

## leptin receptor binding
Interacting selectively and non-covalently with the leptin receptor. (Gene Ontology, GO_1990460)
Genes: SNX1, SNX2, SNX4

